Diltiazem hydrochloride
Homo sapiens, DSigDB

Evidence: text mining of abstracts

Genes named with it (9):
- CDT1 (chromatin licensing and DNA replication factor 1): PMID 22927137, 22927137, 23622581, 23622581, 22026129, 20352154
- CACNA1S (calcium voltage-gated channel subunit alpha1 S): PMID 24680323, 24523765, 21684530, 24886884, 23524089, 23994059
- CYP2C8 (cytochrome P450 family 2 subfamily C member 8): PMID 23700791, 23700791, 23358499, 20514078, 21540107, 23432535
- GPX1 (glutathione peroxidase 1): PMID 21480891, 22052237, 24295715, 24075078, 24434769, 22903554
- CASP3 (caspase 3): PMID 20973294, 20450569, 22803376, 22903554, 24792079, 20816785
- DECR1 (2,4-dienoyl-CoA reductase 1): PMID 21077901, 24434769, 22652334, 20339118, 23774281
- HLP (hyperkeratosis lenticularis perstans): PMID 23381958, 21540107, 20025966, 20230210, 20230210, 20352154
- CYGB (cytoglobin): PMID 23381958, 23432535, 21189658, 22287853, 21356216, 24702306
- SLC25A20 (solute carrier family 25 member 20): PMID 23303301, 24012931, 21138812, 22456228, 21620824, 21502768
